Organism: Drosophila melanogaster
Source: Alliance of Genome Resources curated wild-type expression

Genes expressed here (2):
- Clk (Clock): (second instar larval stage, in situ reporter) PMID:26041931; (third instar larval stage, immunohistochemistry) PMID:26041931; 1 more
- cyc (cycle): (third instar larval stage, in situ reporter) PMID:26041931

Structure: larval LNd neuron
Larval neuron of the period-expressing LNd cluster, whose soma is located in the dorsal lateral brain.
Identifier: FBbt:00100198
Parent terms: is a larval LN period neuron
